GO term: positive regulation of chemokine production
Species: Bos taurus
Database: Gene Ontology annotations
Description: Any process that activates or increases the frequency, rate, or extent of chemokine production.
Identifier: GO:0032722
Synonyms: up regulation of chemokine production; up-regulation of chemokine production; upregulation of chemokine production
Parent terms: is a positive regulation of cytokine production; is a regulation of chemokine production
Regulates: positively regulates chemokine production
Child terms with annotated genes: positive regulation of monocyte chemotactic protein-1 production (6); positive regulation of chemokine (C-C motif) ligand 5 production (1); positive regulation of chemokine (C-X-C motif) ligand 1 production (1); positive regulation of chemokine (C-X-C motif) ligand 2 production (3)
Aspect: biological process
Evidence codes: IEA electronic annotation; ISS sequence or structural similarity

Genes annotated directly (4):
- CHIA (chitinase acidic): involved in, IEA; ISS
- EGR1 (early growth response 1): involved in, ISS
- F2RL1 (F2R like trypsin receptor 1): involved in, IEA; ISS
- WNT5A (Wnt family member 5A): involved in, ISS; IEA

Genes annotated directly: involved in, IEA (18):
- ADAM17 (ADAM metallopeptidase domain 17)
- AGER (advanced glycosylation end-product specific receptor)
- AIRE (autoimmune regulator)
- ALOX15B (arachidonate 15-lipoxygenase type B)
- C5 (complement C5)
- CARD9 (caspase recruitment domain family member 9)
- CD74 (CD74 molecule)
- CSF1R (colony stimulating factor 1 receptor)
- EIF2AK2 (eukaryotic translation initiation factor 2 alpha kinase 2)
- IFNG (interferon gamma)
- IL33R (interleukin 33 receptor)
- IL6 (interleukin 6)
- IL6R (interleukin 6 receptor)
- PYCARD (PYD and CARD domain containing)
- SELENOK (selenoprotein K)
- TLR3 (toll like receptor 3)
- TLR7 (toll like receptor 7)
- TLR9 (toll like receptor 9)

Further genes annotated to more specific terms (9):
TICAM2, IL1B, CLEC7A, IL17A, ADIPOQ, TIRAP, TGFB1, TWIST1, SYK
